Disease: mucopolysaccharidosis type VII
Species: Rattus norvegicus
Database: Alliance of Genome Resources disease annotations
Description: A mucopolysaccharidosis characterized by a deficiency of the lysosomal enzyme beta-glucuronidase resulting in the inability to degrade glucuronic acid-containing glycosaminoglycans.
Identifier: DOID:12803
Synonyms: beta-glucuronidase deficiency; deficiency of beta-glucuronidase; GUSB Deficiency; GUSB-RELATED DISORDER; MPS7; MPS VII
Parent terms: is a mucopolysaccharidosis
Evidence codes: IEA electronic annotation

Associated genes (1):
- Gusb (glucuronidase, beta): implicated via orthology, IEA based on GUSB (Hsa), Gusb (Mmu), βGlu (Dme)
